GO term: latrotoxin receptor activity
Species: Canis lupus familiaris
Database: Gene Ontology annotations
Description: Combining with alpha-latrotoxin, a potent presynaptic neurotoxin, and transmitting the signal from one side of the membrane to the other to initiate a change in cell activity.
Identifier: GO:0016524
Parent terms: is a transmembrane signaling receptor activity
Aspect: molecular function
Evidence codes: IEA electronic annotation

Genes annotated directly (1):
- ADGRL1 (adhesion G protein-coupled receptor L1): enables, IEA
